Organism: Sus scrofa
Source: Gene Ontology annotations
Aspect: biological process
Evidence codes: IBA biological aspect of ancestor; IEA electronic annotation

Genes annotated directly (2):
- TTC39D (tetratricopeptide repeat domain 39D): involved in, IBA
- TTC39B (tetratricopeptide repeat domain 39B): involved in, IBA; IEA

Genes annotated directly: involved in, IEA (5):
APOE, ARV1, DGKQ, FMO5, GNB3

Further genes annotated to more specific terms (14):
ERLIN2 SREBF2 STARD4 ABCG4 SCAP CES1 INSIG1 CHLSN FGF1 PAQR3 SREBF1 MARCHF6 AQP8 LPCAT3

GO term: regulation of cholesterol metabolic process
Any process that modulates the rate, frequency, or extent of cholesterol metabolism, the chemical reactions and pathways involving cholesterol, cholest-5-en-3 beta-ol, the principal sterol of vertebrates and the precursor of many steroids, including bile acids and steroid hormones.
Identifier: GO:0090181
Parent terms: is a regulation of steroid metabolic process; is a regulation of small molecule metabolic process
Regulates: regulates cholesterol metabolic process
Child terms with annotated genes: regulation of cholesterol biosynthetic process (13); positive regulation of cholesterol metabolic process (9); negative regulation of cholesterol metabolic process (5)
